Organism: Homo sapiens
Source: ChEA3 tissue library, prostate
Content: genes co-expressed with the factor in samples of this tissue

Co-expressed genes (300):
VAMP7, KIF3B, CTR9, C5orf24, SEC23B, ACTR8, POLR3B, GSPT2, SLC25A14, SMIM10L1, FAM50A, ATG4A, CBX8, HTATSF1, KLHL8, CYP2C18, ABHD10, TERF2IP, PRRG1, NONO, SDSL, CYP2C19, MSL3B, TOP1, CBX4,
TOMM70, NECAP1, CCDC47, HSDL2, CETN2, ZC4H2, CDKN2D, UBQLN2, RTN3, KIFBP, MAGEF1, NSF, RAB39B, FASTKD5, GNAZ, GLTPD2, MAGT1, FAM199X, RNF34, SRP72, APLP1, MORF4L2, ZNF658B, GHITM, PRPF6,
ZNF658, PSMD10, HNRNPH2, POLR3F, PIN4, UPRT, NAP1L3, LSG1, CUL4B, NEK4, C9orf43, TP53TG3, C11orf71, MTND4P20, TMEM38B, DDRGK1, CYB5D2, MACIR, RBBP9, FAM218A, YWHAE, TSR2, MAGEE1, RDX, HOXC13,
GTF2A1, TCEAL8, ITPRID2, CSTF2T, VPS37A, INTS2, VBP1, TP53TG3B, SPIN2B, KIF3A, VCX, MFAP1, CREBL2, OLA1, NCBP2, TIGD7, UQCC6, LDOC1, UFL1, TTC3P1, FRG1BP, RPAP3, PEX12, NDUFAF1, AC007325.4,
OSBP, ZNF287, PHF6, ZNF625-ZNF20, TIGD2, GTF2F1, ARL1, CAAP1, FAM174A, INTS13, ARMCX6, RNF113A, MRFAP1, CCDC137, RGS9BP, CHLSN, SRD5A3, HIRIP3, POFUT1, CTC-359D24.3, HNRNPA1P16, SMARCE1, GSS, XRN2, CLCN4,
FAF2, CBX1, ZBTB11, DPCD, MTNAP1, FAHD1, FH, TAF9B, VCX3A, RP11-738O11.13, EIF1AX, ZBTB33, GTF2E1, CLGN, EPRS1, BEX2, ATP2B1, GPKOW, MBLAC2, ZNF41, STIP1, HTR2C, ATP6V1A, RMND5A, SLU7,
C19orf73, EID1, ZNHIT2, TRMT10A, PHAX, HYOU1, STT3A, TRMT10C, RPL6, ETFRF1, SRR, XAGE1B, TSNAX, ARL13B, ALAS1, MED19, DIRAS1, ARL3, TP53TG3F, SAXO6, AMZ2, FTSJ3, BBS7, EID2, KDM1B,
RBMX2, PDRG1, MBTPS2, BRCC3, MTPN, UBE3A, PDHB, VHL, POLR2B, UTP14A, MOCS2, SEZ6L2, NARS1, MYADML2, ST13, SMPD1, CYP2C9, HSDL1, CRNKL1, MOSPD1, THAP8, JADE3, RBM12, TEX2, AMMECR1,
RP11-554D14.4, MKRN9P, RPS17, COIL, XAGE1A, THAP10, MICU1, LANCL2, GRSF1, KIF5B, DENR, PIGX, PGM2, FBXW11, CTCF, MAPK1IP1L, OR8A1, PQBP1, SRP14, LAGE3, GSK3B, SYS1, STEEP1, RRM2B, MTFR1,
NLGN4X, ST3GAL1, ABCB7, SF3B2, CSAG3, RP11-266L9.4, SDAD1, PBRM1, CKAP2, PJA1, GDI1, ZSCAN16, RPSA, CHMP2A, GPRASP2, FRG1DP, IK, PCSK1N, AIFM1, CDK16, CSTF2, TSG101, VN1R108P, CABLES2, HSD17B10,
MAGEA2B, CCDC87, YY2, TDG, BP-2171C21.6, NFRKB, GTF2H2, STUB1, DCUN1D1, TP53RK, ASB8, IMMT, NIPSNAP3A, SPTY2D1, PIH1D2, TMEM63C, TRPM2, USP54, APEH, SLC25A17, SCAND1, TIMM29, HPR, RP11-432M8.9, SH3GL2,
C5orf15, APMAP, THNSL1, SIRAL1, NAP1L2, BTBD1, DYNC1LI1, MTDH, SSB, DLG3, RP11-744K17.8, MRPS35, FECH, VPS26A, SLC33A1, ABHD5, FUNDC2, CALR, ARL6, YIPF5, DCTN4, MRPL1, MRPL30, PHYH, TXNL4A

Transcription factor: GZF1 (GDNF inducible zinc finger protein 1)
